Organism: Candida albicans SC5314
Source: Gene Ontology annotations
Aspect: biological process
Evidence codes: IEA electronic annotation

Genes annotated directly (1):
- CAALFM_C207010WA (uncharacterized protein): acts upstream of or within, IEA

GO term: endoplasmic reticulum calcium ion homeostasis
Any process involved in the maintenance of an internal steady state of calcium ions within the endoplasmic reticulum of a cell or between the endoplasmic reticulum and its surroundings.
Identifier: GO:0032469
Synonyms: calcium ion homeostasis in endoplasmic reticulum; calcium ion homeostasis in ER; endoplasmic reticulum calcium ion concentration regulation; ER calcium ion concentration regulation; ER calcium ion homeostasis; regulation of calcium ion concentration in endoplasmic reticulum
Parent terms: is a intracellular calcium ion homeostasis
